Organism: Homo sapiens
Source: Enrichr library Reactome Pathways 2024
Set type: genes taking part in a curated pathway
Resource: https://reactome.org/download-data

Genes (9):
- TRX-2
- LPDC
- TRXB
- TRXA
- AHPC
- AHPD
- FGD1 (FYVE, RhoGEF and PH domain containing 1)
- TPO (thyroid peroxidase)
- DLAT (dihydrolipoamide S-acetyltransferase)

Gene set: Cell Redox Homeostasis
